# mRNA transport

Organism: Saccharomyces cerevisiae S288C
Source: Gene Ontology annotations
Aspect: biological process
Evidence codes: IEA electronic annotation

The directed movement of mRNA, messenger ribonucleic acid, into, out of or within a cell, or between cells, by means of some agent such as a transporter or pore.

Genes annotated directly (2):
- MEX67 (Mex67p): involved in, IEA
- SHE3 (She3p): involved in, IEA

Further genes annotated to more specific terms (62):
- MFT1 (Mft1p)
- SXM1 (Sxm1p)
- SUS1 (Sus1p)
- NUP116 (FG-nucleoporin NUP116)
- STO1 (Sto1p)
- MLP1 (Mlp1p)
- CBC2 (nuclear cap-binding protein subunit CBC2)
- UBP15 (ubiquitin-specific protease UBP15)
- NUP42 (FG-nucleoporin NUP42)
- IST3 (U2 snRNP complex subunit IST3)
- NUP2 (nucleoporin NUP2)
- ASM4 (FG-nucleoporin ASM4)
- NUP84 (Nup84p)
- TEX1 (Tex1p)
- THO1 (Tho1p)
- SPT6 (chromatin-remodeling histone chaperone SPT6)
- NUP120 (Nup120p)
- CRM1 (exportin CRM1)
- SAC3 (Sac3p)
- NIC96 (linker nucleoporin NIC96)
- HPR1 (Hpr1p)
- RSP5 (NEDD4 family E3 ubiquitin-protein ligase)
- PML1 (Pml1p)
- GBP2 (single-stranded telomeric DNA-binding/mRNA-binding protein)
- HMT1 (protein-arginine omega-N methyltransferase HMT1)
- NUP1 (FG-nucleoporin NUP1)
- NUP159 (FG-nucleoporin NUP159)
- NUP60 (FG-nucleoporin NUP60)
- GFD1 (Gfd1p)
- SSL2 (TFIIH/NER complex ATPase/helicase subunit SSL2)
- THP1 (Thp1p)
- NUP188 (Nup188p)
- SGF73 (deubiquitination module subunit SGF73)
- SUB2 (ATP-dependent RNA helicase SUB2)
- ENP1 (snoRNA-binding rRNA-processing protein ENP1)
- YRA2 (Yra2p)
- MTR2 (Mtr2p)
- GSP1 (Ran GTPase GSP1)
- NUP133 (Nup133p)
- GLE1 (nucleoporin GLE1)
- HRB1 (mRNA-binding protein)
- CDC31 (centrin)
- NUP82 (linker nucleoporin NUP82)
- NSP1 (FG-nucleoporin NSP1)
- MLP2 (Mlp2p)
- THP2 (Thp2p)
- NUP85 (Nup85p)
- YRA1 (RNA-binding protein YRA1)
- NUP49 (FG-nucleoporin NUP49)
- NUP100 (FG-nucleoporin NUP100)
- PSE1 (importin PSE1)
- THO2 (Tho2p)
- MRD1 (RNA-binding ribosome biosynthesis protein MRD1)
- SRM1 (Ran guanyl-nucleotide exchange factor)
- GSP2 (Ran GTPase GSP2)
- GLE2 (RNA export factor GLE2)
- NUP145 (nucleocytoplasmic transporter NUP145)
- SPN1 (transcription factor SPN1)
- ZDS1 (Zds1p)
- NAB2 (mRNA-binding protein NAB2)
- SEM1 (proteasome regulatory particle lid subunit SEM1)
- DBP5 (ATP-dependent RNA helicase DBP5)

Identifier: GO:0051028
Parent terms: is a RNA transport
Child terms with annotated genes: mRNA export from nucleus (63)
